Organism: Homo sapiens
Source: ChEA3 tissue library, prostate
Content: genes co-expressed with the factor in samples of this tissue

Co-expressed genes (300):
NDOR1, SF3A2, DNAJC5, TRIM28, NELFB, SACK1H, GMIP, NR2F6, STK11, SCAF1, PKP3, GIT1, MIGA2, LSM14B, NSMF, UPF1, TMEM250, ZNF598, TRAF2, LSR, ZNF282, SIRT6, U2AF2, XAB2, YTHDF1,
CSNK1G2, ZNF784, TRAF7, EVPL, CHERP, OGFR, ADRM1, PTBP1, MAP1S, ZNF653, ARHGDIA, BRME1, ZMYND19, KCTD5, HNRNPL, MEX3D, AXIN1, ADM5, UNC45A, SLC2A4RG, TSSK6, SLC10A3, JUP, DOLPP1, CLUH,
MAP2K2, TELO2, EDC4, FPGS, KLF16, COASY, WDR5, TUBB4B, SH3GL1, R3HDM4, SNAPC4, RANGAP1, GTF3C5, ANAPC2, TAB1, PTGES2, NACC1, DYNC2I2, ZNF408, RAB35, STARD3, POLRMT, TOR2A, TAOK2, SGTA,
ZNF787, FBXW5, COLGALT1, PITPNM1, POLDIP3, KDM5C, SNRPB, IKBKG, INTS15, CCDC22, GNA11, MYPOP, RBM10, ZCCHC3, ZNF512B, MYBBP1A, SPINT1, DVL2, PWWP2B, CNTROB, TRAF4, PSMD3, RIC8A, MTA2, FKBP8,
ST14, TP53I13, ACTR5, STRN4, SPATA2, PTPA, AKT1S1, TM9SF4, TRABD, REEP4, ELMO3, TPRN, CHTF18, BAG6, FAAP100, UCK1, ESRRA, POLD1, RNF126, RAVER1, SENP3, SF3A1, NELFCD, TBL3, TNK1,
MED24, RAB40C, CCAR2, MEPCE, GID8, ZNF768, ZNF628, BCR, ELK1, SPATA2L, SSBP4, NIBAN2, PFKL, TCFL5, INTS1, SLC66A2, THOP1, SAPCD2, MINK1, SMARCB1, CDC42BPG, UBL4A, ATP13A1, TRPC4AP, REXO1,
POR, RHOT2, MGAT4B, EIF4H, HNRNPUL2-BSCL2, CDR2L, GNB2, WIZ, H1-10, LRSAM1, TUT1, TAF6L, MCM2, GPS1, HSPBP1, CENPB, HMCES, SBF1, BSG, CCHCR1, RNF40, PPP5C, ABHD16B, QSOX2, TBC1D10B,
PPAN-P2RY11, DGCR2, STK35, ZNF777, ZNF668, NHERF1, AAR2, KPTN, ST6GALNAC4, HPS6, PMPCA, BRAT1, CACTIN, NCOA5, TMEM259, USP22, PELP1, IRF2BP1, SAMD1, CHMP1A, RXRA, JAG2, INTS5, ABHD8, TTLL12,
RPUSD1, CEP131, DCAF15, ELL, NR1H2, GRK2, ZNF524, FBXW9, ZER1, MRPL38, THAP4, RAD23A, SDHAF1, BBLN, KATNB1, ANKRD13B, ARHGEF18, ADAT3, NCLN, CEP170B, DBN1, CFAP119, EVI5L, ZNF837, VAV2,
EPS8L2, CTB-50L17.10, RNF31, PRKCSH, CAMSAP1, REXO4, MED25, INPP5E, TNPO2, APEX2, PKMYT1, SURF4, ADAM15, YJU2, MAPK7, POLG, ENKD1, SMARCD2, NUBP2, UCKL1, ZSWIM3, ZNF319, MCM7, THOC6, MLLT1,
MAD1L1, IRAK1, RBM42, CTU2, ENTPD2, UBE2M, DHX16, FASTKD4, DIAPH1, TEDC2, ARRDC1, DDR1, CAMSAP3, SELENOO, ENTR1, SAMD10, TBC1D9B, RABL6, PPP6R1, TSC22D4, UBA1, SSH3, SNAPC2, E2F1, GRK6,
PRMT5, THEM6, BCL2L12, PPDPF, TOP3B, BORCS6, COPE, SARS2, LRRC45, AP2A1, CHAF1A, HIRA, HGS, ACSS2, E4F1, NLRX1, GPSM1, MRPL28, USP5, PPP2R1A, GANAB, NCS1, SREBF2, GPR137, GAS2L1

Transcription factor: GMEB2 (glucocorticoid modulatory element binding protein 2)
